# muscle cell development

Organism: Homo sapiens
Source: Gene Ontology annotations
Aspect: biological process
Evidence codes: IBA biological aspect of ancestor; IEA electronic annotation; IMP mutant phenotype; ISS sequence or structural similarity; TAS traceable author statement

The process whose specific outcome is the progression of a muscle cell over time, from its formation to the mature structure. Muscle cell development does not include the steps involved in committing an unspecified cell to the muscle cell fate.

Genes annotated directly (7):
- KDM1A (lysine demethylase 1A): involved in, IEA; ISS PMID:20833138
- FLNC (filamin C): involved in, IEA
- MEF2A (myocyte enhancer factor 2A): involved in, ISS; IEA
- SGCZ (sarcoglycan zeta): involved in, TAS PMID:17438352
- DMD (dystrophin): involved in, ISS; IBA
- MEGF10 (multiple EGF like domains 10): involved in, IMP PMID:22101682
- CHRNB1 (cholinergic receptor nicotinic beta 1 subunit): involved in, IMP PMID:8651643

Genes annotated directly: involved in, IBA (8):
ACTN4, ACTN3, DAG1, SCUBE2, ACTN1, SCUBE1, SCUBE3, ACTN2

Further genes annotated to more specific terms (115):
- KLHL41 (kelch like family member 41)
- NEURL2 (neuralized E3 ubiquitin protein ligase 2)
- PGM5 (phosphoglucomutase 5)
- ASB2 (ankyrin repeat and SOCS box containing 2)
- OBSL1 (obscurin like cytoskeletal adaptor 1)
- MYOZ1 (myozenin 1)
- TNNT1 (troponin T1, slow skeletal type)
- LMOD1 (leiomodin 1)
- MYOM2 (myomesin 2)
- CCNB1 (cyclin B1)
- TTN (titin)
- MYOZ3 (myozenin 3)
- MIR195 (microRNA 195)
- GATA4 (GATA binding protein 4)
- MYL2 (myosin light chain 2)
- TBX18 (T-box transcription factor 18)
- TMOD4 (tropomodulin 4)
- ENG (endoglin)
- PLEC (plectin)
- PDGFRA (platelet derived growth factor receptor alpha)
- COL6A1 (collagen type VI alpha 1 chain)
- IGF1 (insulin like growth factor 1)
- CSRP1 (cysteine and glycine rich protein 1)
- HES1 (hes family bHLH transcription factor 1)
- LMOD3 (leiomodin 3)
- NEB (nebulin)
- MYPN (myopalladin)
- SLC8A1 (solute carrier family 8 member A1)
- SORBS2 (sorbin and SH3 domain containing 2)
- CAV3 (caveolin 3)
- TNNT2 (troponin T2, cardiac type)
- EDNRA (endothelin receptor type A)
- ANK2 (ankyrin 2)
- ADPRHL1 (ADP-ribosylhydrolase like 1)
- BMPR1A (bone morphogenetic protein receptor type 1A)
- MIR23A (microRNA 23a)
- MIR199A1 (microRNA 199a-1)
- TMOD1 (tropomodulin 1)
- CFLAR (CASP8 and FADD like apoptosis regulator)
- NRAP (nebulin related anchoring protein)
- MYOZ2 (myozenin 2)
- HEY2 (hes related family bHLH transcription factor with YRPW motif 2)
- EFEMP2 (EGF-like fibulin extracellular matrix protein 2)
- TMOD3 (tropomodulin 3)
- MYH3 (myosin heavy chain 3)
- CSRP3 (cysteine and glycine rich protein 3)
- CAV2 (caveolin 2)
- RAMP2 (receptor activity modifying protein 2)
- CXADR (CXADR cell adhesion molecule)
- TPM1 (tropomyosin 1)
- PDLIM5 (PDZ and LIM domain 5)
- MYBPC3 (myosin binding protein C3)
- CNTNAP1 (contactin associated protein 1)
- CSRP2 (cysteine and glycine rich protein 2)
- ALPK3 (alpha kinase 3)
- BIN1 (bridging integrator 1)
- KLHL40 (kelch like family member 40)
- NEBL (nebulette)
- ADM (adrenomedullin)
- CASQ2 (calsequestrin 2)
- MYOD1 (myogenic differentiation 1)
- ANKRD1 (ankyrin repeat domain 1)
- RYR1 (ryanodine receptor 1)
- LMOD2 (leiomodin 2)
- MYOM3 (myomesin 3)
- SIX4 (SIX homeobox 4)
- FHL2 (four and a half LIM domains 2)
- PROX1 (prospero homeobox 1)
- PPP3CB (protein phosphatase 3 catalytic subunit beta)
- TBX5 (T-box transcription factor 5)
- CASQ1 (calsequestrin 1)
- ACTC1 (actin alpha cardiac muscle 1)
- PDGFRB (platelet derived growth factor receptor beta)
- MIR24-1 (microRNA 24-1)
- ALPK2 (alpha kinase 2)
- TBX3 (T-box transcription factor 3)
- MYH11 (myosin heavy chain 11)
- CAPN3 (calpain 3)
- NKX2-6 (NK2 homeobox 6)
- TCAP (titin-cap)
- KRT19 (keratin 19)
- ISL1 (ISL LIM homeobox 1)
- MYBPH (myosin binding protein H)
- TNNT3 (troponin T3, fast skeletal type)
- NPPA (natriuretic peptide A)
- WDR1 (WD repeat domain 1)
- MYBPC1 (myosin binding protein C1)
- TMOD2 (tropomodulin 2)
- SKI (SKI proto-oncogene)
- TMEM182 (transmembrane protein 182)
- FHOD3 (formin homology 2 domain containing 3)
- MYOM1 (myomesin 1)
- BMP10 (bone morphogenetic protein 10)
- SDC1 (syndecan 1)
- MYBPC2 (myosin binding protein C2)
- SELENON (selenoprotein N)
- NKX2-5 (NK2 homeobox 5)
- PRICKLE1 (prickle planar cell polarity protein 1)
- VEGFA (vascular endothelial growth factor A)
- CDK1 (cyclin dependent kinase 1)
- OBSCN (obscurin, cytoskeletal calmodulin and titin-interacting RhoGEF)
- KRT8 (keratin 8)
- MYL9 (myosin light chain 9)
- SHOX2 (SHOX homeobox 2)
- FLII (FLII actin remodeling protein)
- MYLK3 (myosin light chain kinase 3)
- NOTCH1 (notch receptor 1)
- MAML1 (mastermind like transcriptional coactivator 1)
- MYORG (myogenesis regulating glycosidase)
- PPP3CA (protein phosphatase 3 catalytic subunit alpha)
- ACTA1 (actin alpha 1, skeletal muscle)
- MYH6 (myosin heavy chain 6)
- LRRC10 (leucine rich repeat containing 10)
- MEIS1 (Meis homeobox 1)
- SYNPO2L (synaptopodin 2 like)

Identifier: GO:0055001
Synonyms: muscle fiber development; muscle fibre development; myofiber development; myofibre development
Parent terms: is a cell development; part of muscle cell differentiation
Child terms with annotated genes: T-tubule organization (3); striated muscle cell development (107); vascular associated smooth muscle cell development (9)
